MAP2K2
Homo sapiens, miEAA, miRTarBase mature

microRNAs (25):
hsa-miR-224-5p, hsa-let-7b-5p, hsa-miR-193b-5p, hsa-miR-296-3p, hsa-miR-6893-3p, hsa-miR-6864-3p, hsa-miR-7856-5p, hsa-miR-492, hsa-miR-3672, hsa-miR-6855-5p, hsa-miR-370-3p, hsa-miR-7155-5p, hsa-miR-7-5p, hsa-miR-3692-5p, hsa-miR-873-3p, hsa-miR-129-5p, hsa-miR-3170, hsa-miR-5589-5p, hsa-miR-4732-5p, hsa-miR-4731-5p, hsa-miR-3119, hsa-miR-196b-3p, hsa-miR-3649, hsa-miR-3674, hsa-miR-6832-5p
